Curated Gene Ontology annotations of one organism
Evidence codes: ISS sequence or structural similarity

host cell cytoplasm (cellular component, GO:0030430)
- rep (Replicase polyprotein 1ab): located in, ISS

host cell endoplasmic reticulum (cellular component, GO:0044165)
- rep: located in, ISS

host cell membrane (cellular component, GO:0033644)
- rep: located in, ISS

host cell nucleus (cellular component, GO:0042025)
- rep: located in, ISS

ATP hydrolysis activity (molecular function, GO:0016887)
- rep: enables, ISS

cysteine-type deubiquitinase activity (molecular function, GO:0004843)
- rep: enables, ISS

Organism: PRRSV HB-1(sh)/2002
